Organism: Homo sapiens
Source: Rat Genome Database disease ontology annotations
Evidence codes: IAGP association of genotype and phenotype

Genes annotated directly (5):
- PEX5 (peroxisomal biogenesis factor 5): IAGP from ClinVar PMID:25741868
- CFI (complement factor I): IAGP from ClinVar PMID:19877009
- PEX14 (peroxisomal biogenesis factor 14): IAGP from ClinVar PMID:25741868
- PEX13 (peroxisomal biogenesis factor 13): IAGP from ClinVar
- PEX6 (peroxisomal biogenesis factor 6): IAGP from ClinVar; IAGP from OMIM; IAGP from ClinVar PMID:10408779; 7 more

Disease: peroxisome biogenesis disorder 4A
A Zellweger syndrome that has material basis in homozygous or compound heterozygous mutation in the PEX6 gene on chromosome 6p21.1.
Identifier: DOID:0080479
Synonyms: PBD4A; PEROXISOME BIOGENESIS DISORDER 4A (ZELLWEGER); peroxisome biogenesis disorder, complementation group 4
Parent terms: is a peroxisomal biogenesis disorder; is a Zellweger syndrome
